# PMC7773148 F1

Organism: Homo sapiens
Source: Enrichr library PFOCR Pathways 2023
Set type: genes read from a pathway figure of a published paper
Resource: https://pfocr.wikipathways.org/

Genes (15):
- CYP2J6
- CYP4F3 (cytochrome P450 family 4 subfamily F member 3)
- CYP2C66
- CYP4F13
- CYP2C29
- CYP4F12 (cytochrome P450 family 4 subfamily F member 12)
- CYP2C38
- CYP4F14
- CYP2C39
- CYP2J2 (cytochrome P450 family 2 subfamily J member 2)
- CYP2C9 (cytochrome P450 family 2 subfamily C member 9)
- CYP2C65
- CYP2C8 (cytochrome P450 family 2 subfamily C member 8)
- CYP4F2 (cytochrome P450 family 4 subfamily F member 2)
- CYP4F18

Study: PMC7773148
